# ER to Golgi ceramide transport

Organism: Gallus gallus
Source: Gene Ontology annotations
Aspect: biological process
Evidence codes: IBA biological aspect of ancestor; IEA electronic annotation

The directed movement of a ceramide from the endoplasmic reticulum (ER) to the Golgi. Ceramides are a class of lipid composed of sphingosine linked to a fatty acid.

Genes annotated directly (1):
- CERT1 (ceramide transporter 1): involved in, IBA; IEA

Identifier: GO:0035621
Synonyms: endoplasmic reticulum to Golgi ceramide transport; ER to Golgi ceramide translocation; non-vesicular ceramide trafficking
Parent terms: is a intracellular lipid transport; is a ceramide transport
